microRNA set: germinal center formation
Species: Homo sapiens
Database: miEAA, miRPathDB GO Biological process mature

microRNAs (1):
hsa-miR-23a-3p
